# Milciclib Maleate

Organism: Homo sapiens
Source: Probes & Drugs

Targets (100):
- AAK1 (AP2 associated kinase 1): biochemical pActivity 5.13
- ABL1 (ABL proto-oncogene 1, non-receptor tyrosine kinase): biochemical pActivity 6.12
- ABL2 (ABL proto-oncogene 2, non-receptor tyrosine kinase): biochemical pActivity 5.43
- ACVR1 (activin A receptor type 1): biochemical pActivity 6.32
- AURKA (aurora kinase A): biochemical pActivity 5.98
- AURKB (aurora kinase B): biochemical pActivity 5.25
- BCR (BCR activator of RhoGEF and GTPase): biochemical pActivity 6.16
- BUB1 (BUB1 mitotic checkpoint serine/threonine kinase): biochemical pActivity 5.57
- CAMKK2 (calcium/calmodulin dependent protein kinase kinase 2): biochemical pActivity 5.91
- CCNA2 (cyclin A2): biochemical pActivity 7.35
- CCNB1 (cyclin B1): biochemical pActivity 7.22; cellular pActivity 5.92
- CCND1 (cyclin D1): biochemical pActivity 6.8; cellular pActivity 6.66
- CCNE1 (cyclin E1): biochemical pActivity 8.3; cellular pActivity 6.23
- CCNH (cyclin H): biochemical pActivity 6.82
- CCNT1 (cyclin T1): cellular pActivity 5.11
- CDK1 (cyclin dependent kinase 1): inhibitor; biochemical pActivity 5.92; drug target
- CDK16 (cyclin dependent kinase 16): biochemical pActivity 6.28
- CDK17 (cyclin dependent kinase 17): biochemical pActivity 5.93
- CDK2 (cyclin dependent kinase 2): inhibitor; biochemical pActivity 6.96
- CDK4 (cyclin dependent kinase 4): inhibitor; biochemical pActivity 6.73; cellular pActivity 7.35
- CDK5 (cyclin dependent kinase 5): inhibitor; biochemical pActivity 6.42
- CDK5R1 (cyclin dependent kinase 5 regulatory subunit 1): biochemical pActivity 7.49; cellular pActivity 6.42
- CDK6 (cyclin dependent kinase 6): biochemical pActivity 5.76
- CDK7 (cyclin dependent kinase 7): biochemical pActivity 6.82
- CDK9 (cyclin dependent kinase 9): inhibitor; biochemical pActivity 5.11
- CILK1 (ciliogenesis associated kinase 1): biochemical pActivity 6.06
- CLK1 (CDC like kinase 1): biochemical pActivity 8.1
- CLK4 (CDC like kinase 4): biochemical pActivity 7.75
- COQ8A (coenzyme Q8A): biochemical pActivity 5.52
- CSNK1A1 (casein kinase 1 alpha 1): biochemical pActivity 6.3
- CSNK1D (casein kinase 1 delta): biochemical pActivity 6.63; cellular pActivity 6.7
- CSNK1E (casein kinase 1 epsilon): biochemical pActivity 6.44; cellular pActivity 6.37
- CSNK2A2 (casein kinase 2 alpha 2): biochemical pActivity 5.46
- DCTPP1 (dCTP pyrophosphatase 1): biochemical pActivity 5.8
- DDR1 (discoidin domain receptor tyrosine kinase 1): biochemical pActivity 5.38
- DDR2 (discoidin domain receptor tyrosine kinase 2): biochemical pActivity 5.37
- DYRK1A (dual specificity tyrosine phosphorylation regulated kinase 1A): biochemical pActivity 6.98
- EGFR (epidermal growth factor receptor): biochemical pActivity 5.51
- EPHA2 (EPH receptor A2): biochemical pActivity 6.18
- EPHA4 (EPH receptor A4): biochemical pActivity 5.09
- EPHA5 (EPH receptor A5): biochemical pActivity 6.83
- EPHB2 (EPH receptor B2): biochemical pActivity 6.12
- EPHB3 (EPH receptor B3): biochemical pActivity 5.58
- EPHB4 (EPH receptor B4): biochemical pActivity 5.97
- ERCC2 (ERCC excision repair 2, TFIIH core complex helicase subunit): biochemical pActivity 6.48
- FGFR1 (fibroblast growth factor receptor 1): biochemical pActivity 5.88
- FLT3 (fms related receptor tyrosine kinase 3): biochemical pActivity 7.27
- FLT4 (fms related receptor tyrosine kinase 4): biochemical pActivity 6.04
- FRK (fyn related Src family tyrosine kinase): biochemical pActivity 5.52
- FYN (FYN proto-oncogene, Src family tyrosine kinase): biochemical pActivity 5.84
- GAK (cyclin G associated kinase): biochemical pActivity 8.52
- HCK (HCK proto-oncogene, Src family tyrosine kinase): biochemical pActivity 5.88
- IKBKE (inhibitor of nuclear factor kappa B kinase subunit epsilon): biochemical pActivity 5.53
- IRAK1 (interleukin 1 receptor associated kinase 1): biochemical pActivity 5.68
- IRAK3 (interleukin 1 receptor associated kinase 3): biochemical pActivity 6.54
- IRAK4 (interleukin 1 receptor associated kinase 4): biochemical pActivity 4.58
- KIT (KIT proto-oncogene, receptor tyrosine kinase): biochemical pActivity 6.17
- LATS1 (large tumor suppressor kinase 1): biochemical pActivity 6.17
- LCK (LCK proto-oncogene, Src family tyrosine kinase): biochemical pActivity 6.44
- LYN (LYN proto-oncogene, Src family tyrosine kinase): biochemical pActivity 5.45
- MAP3K11 (mitogen-activated protein kinase kinase kinase 11): biochemical pActivity 5.61
- MAP3K4 (mitogen-activated protein kinase kinase kinase 4): biochemical pActivity 5.4
- MAP4K1 (mitogen-activated protein kinase kinase kinase kinase 1): biochemical pActivity 6.67
- MAP4K2 (mitogen-activated protein kinase kinase kinase kinase 2): biochemical pActivity 4.85
- MAP4K3 (mitogen-activated protein kinase kinase kinase kinase 3): biochemical pActivity 5.69
- MAP4K5 (mitogen-activated protein kinase kinase kinase kinase 5): biochemical pActivity 5.0
- MAPK10 (mitogen-activated protein kinase 10): biochemical pActivity 5.58
- MARK2 (microtubule affinity regulating kinase 2): biochemical pActivity 5.63
- MARK3 (microtubule affinity regulating kinase 3): biochemical pActivity 5.46
- MELK (maternal embryonic leucine zipper kinase): biochemical pActivity 5.55
- MNAT1 (MNAT1 component of CDK activating kinase): cellular pActivity 6.57
- MST1R (macrophage stimulating 1 receptor): biochemical pActivity 5.7
- MYLK3 (myosin light chain kinase 3): biochemical pActivity 6.46
- NEK3 (NIMA related kinase 3): biochemical pActivity 5.62
- NEK6 (NIMA related kinase 6): biochemical pActivity 5.97
- NEK9 (NIMA related kinase 9): biochemical pActivity 4.71
- NTRK1 (neurotrophic receptor tyrosine kinase 1): inhibitor; biochemical pActivity 7.28
- PDGFRB (platelet derived growth factor receptor beta): biochemical pActivity 6.29
- PHKG2 (phosphorylase kinase catalytic subunit gamma 2): biochemical pActivity 4.73
- PIP4K2C (phosphatidylinositol-5-phosphate 4-kinase type 2 gamma): biochemical pActivity 5.84
- PKMYT1 (protein kinase, membrane associated tyrosine/threonine 1): biochemical pActivity 6.0
- PRKD2 (protein kinase D2): biochemical pActivity 6.84
- PRKD3 (protein kinase D3): biochemical pActivity 6.87
- RET (ret proto-oncogene): biochemical pActivity 5.8
- SIK2 (salt inducible kinase 2): biochemical pActivity 6.96
- SIK3 (SIK family kinase 3): biochemical pActivity 6.58
- SRC (SRC proto-oncogene, non-receptor tyrosine kinase): biochemical pActivity 5.28
- STK16 (serine/threonine kinase 16): biochemical pActivity 5.96
- TAOK1 (TAO kinase 1): biochemical pActivity 6.47
- TAOK2 (TAO kinase 2): biochemical pActivity 5.28
- TAOK3 (TAO kinase 3): biochemical pActivity 4.97
- TBK1 (TANK binding kinase 1): biochemical pActivity 5.68
- TNIK (TRAF2 and NCK interacting kinase): biochemical pActivity 5.9
- TNK1 (tyrosine kinase non receptor 1): biochemical pActivity 5.25
- TNK2 (tyrosine kinase non receptor 2): biochemical pActivity 6.05
- ULK1 (unc-51 like autophagy activating kinase 1): biochemical pActivity 5.76
- WEE1 (WEE1 G2 checkpoint kinase): biochemical pActivity 7.87
- WEE2 (WEE2 oocyte meiosis inhibiting kinase): biochemical pActivity 7.58
- YCK2: biochemical pActivity 6.11; cellular pActivity 5.96
- YES1 (YES proto-oncogene 1, Src family tyrosine kinase): biochemical pActivity 5.42
